Set: PMC2721360__F2
Species: Homo sapiens
Database: Harmonizome dataset PFOCR Pathway Figure Associations 2023
Description: Colorectal cancer cells share the WNT pathway in response to growth suppression by APHS-mediated COX-2 inhibition (Pathway Figure Optical Character Recognition, )
Study: PMC2721360
Link: https://pfocr.wikipathways.org/figures/PMC2721360__F2.html
Set type: pathway

Genes (17):
- AKT1 (AKT serine/threonine kinase 1)
- APC (APC regulator of Wnt signaling pathway)
- AXIN1 (axin 1)
- CTSD (cathepsin D)
- CTSO (cathepsin O)
- FHL2 (four and a half LIM domains 2)
- HIF1A (hypoxia inducible factor 1 subunit alpha)
- IGFBP3 (insulin like growth factor binding protein 3)
- ITGB4 (integrin subunit beta 4)
- MAP1A (microtubule associated protein 1A)
- MYC (MYC proto-oncogene, bHLH transcription factor)
- NFE2L2 (NFE2 like bZIP transcription factor 2)
- PRNP (prion protein (Kanno blood group))
- RARA (retinoic acid receptor alpha)
- SMAD4 (SMAD family member 4)
- TLE1 (TLE family member 1, transcriptional corepressor)
- WIF1 (Wnt inhibitory factor 1)
